UBXN4 (Homo sapiens): relations recorded in curated interaction databases

UBXN4 interacts with ACBD5 (BioGRID) [PMID 34079125]; ACTA2 (BioGRID) [PMID 26186194]; AIFM1 (BioGRID) [PMID 34079125]; AKAP1 (BioGRID) [PMID 34079125]; AMFR (BioGRID) [PMID 16968747]; AMY1A (BioGRID) [PMID 33961781]; AMY1B (BioGRID) [PMID 33961781]; AMY1C (BioGRID) [PMID 33961781]; ANLN (BioGRID) [PMID 31586073]; ARF6 (BioGRID) [PMID 34079125]; ARL10 (BioGRID) [PMID 35844135]; ATG9A (BioGRID) [PMID 34369648]; ATP2A1 (BioGRID) [PMID 34079125]; B3GAT1 (BioGRID) [PMID 34079125]; BCAP31 (BioGRID) [PMID 34079125]; BCL11A (IntAct/BioGRID) [PMID 26186194, 28514442, 33961781]; C3orf52 (BioGRID) [PMID 33961781]; C9orf78 (BioGRID) [PMID 35241646]; CA9 (BioGRID) [PMID 28692057]; CANX (IntAct/BioGRID) [PMID 16968747, 29568061]; CCDC47 (BioGRID) [PMID 35271311]; CDC42 (BioGRID) [PMID 31871319]; CFTR (IntAct) [PMID 36012204]; CIAO1 (BioGRID) [PMID 37689310]; CKAP4 (BioGRID) [PMID 34079125].
UBXN4 interacts with CLEC4D (BioGRID) [PMID 34709727]; CLEC4E (BioGRID) [PMID 34709727]; CXADR (BioGRID) [PMID 34079125]; CYP2C9 (BioGRID) [PMID 34079125]; DERL1 (BioGRID) [PMID 16968747, 34079125]; DERL2 (IntAct/BioGRID) [PMID 22119785]; DHFR2 (BioGRID) [PMID 34079125]; DIRAS3 (BioGRID) [PMID 34079125]; DNAJC1 (BioGRID) [PMID 33957083]; DNAJC16 (BioGRID) [PMID 33957083]; DNAJC22 (BioGRID) [PMID 33957083]; DNAJC25 (BioGRID) [PMID 33957083]; DPP8 (IntAct/BioGRID) [PMID 26186194, 28514442, 33961781]; EDEM1 (BioGRID) [PMID 32423001]; ELAVL1 (BioGRID) [PMID 19322201]; ELOVL5 (BioGRID) [PMID 34079125]; EMD (BioGRID) [PMID 34079125]; ERGIC1 (BioGRID) [PMID 34079125]; ERGIC2 (BioGRID) [PMID 34079125]; ESR1 (IntAct/BioGRID) [PMID 31527615]; EVC2 (IntAct/BioGRID) [PMID 26638075]; EXD2 (BioGRID) [PMID 32877691]; FAM20C (BioGRID) [PMID 32149426]; FBXO11 (BioGRID) [PMID 26186194]; FGFR2 (IntAct/BioGRID) [PMID 28514442, 33961781].
UBXN4 interacts with FHIP2A (IntAct) [PMID 34882091]; FHIP2B (IntAct) [PMID 34882091]; FIS1 (BioGRID) [PMID 32877691]; FKBP8 (BioGRID) [PMID 32877691]; GJA1 (BioGRID) [PMID 34079125]; GJD3 (BioGRID) [PMID 34079125]; GNGT1 (IntAct/BioGRID) [PMID 32296183]; HRAS (IntAct) [PMID 30194290]; HSD17B11 (BioGRID) [PMID 34079125]; HSD3B7 (BioGRID) [PMID 34079125]; HSPA8 (BioGRID) [PMID 32687490]; IGF1R (IntAct/BioGRID) [PMID 35384245]; INSR (IntAct/BioGRID) [PMID 35384245]; IP6K1 (IntAct/BioGRID) [PMID 26186194, 26389662, 28514442, 33961781]; KRAS (IntAct/BioGRID) [PMID 30194290, 34079125]; LAGE3 (BioGRID) [PMID 33961781]; LAMP1 (BioGRID) [PMID 34079125]; LAMP2 (BioGRID) [PMID 34079125]; LAMP3 (BioGRID) [PMID 34079125]; LMAN1 (BioGRID) [PMID 34079125]; LMNB1 (BioGRID) [PMID 34079125]; LNPK (BioGRID) [PMID 34079125]; LRRC59 (BioGRID) [PMID 34079125]; MAD2L1 (BioGRID) [PMID 33961781]; MAPT (IntAct) [PMID 35063084].
UBXN4 interacts with MARCHF5 (BioGRID) [PMID 32877691]; MARCKS (BioGRID) [PMID 34079125]; MAVS (BioGRID) [PMID 32877691]; MFN2 (BioGRID) [PMID 32877691]; MGST3 (IntAct/BioGRID) [PMID 29568061]; MTCH1 (BioGRID) [PMID 32877691]; MTCH2 (BioGRID) [PMID 32877691]; MTX2 (BioGRID) [PMID 32877691]; NRAS (IntAct) [PMID 30194290]; NSFL1C (BioGRID) [PMID 26344197]; NUP155 (BioGRID) [PMID 34079125]; OCIAD1 (BioGRID) [PMID 32877691]; ODR4 (BioGRID) [PMID 26389662]; OPA1 (BioGRID) [PMID 32877691]; OTULINL (BioGRID) [PMID 31056421]; PANX1 (BioGRID) [PMID 34079125]; PEX14 (BioGRID) [PMID 34079125]; PEX3 (BioGRID) [PMID 34079125]; PGAM5 (BioGRID) [PMID 31536960]; PLGRKT (IntAct) [PMID 29568061]; PPP1R7 (BioGRID) [PMID 26389662]; PRKACA (BioGRID) [PMID 33957083]; PSMA6 (BioGRID) [PMID 19822669]; PTPN1 (BioGRID) [PMID 32877691]; PTRH2 (BioGRID) [PMID 29568061].
UBXN4 interacts with PXMP2 (BioGRID) [PMID 34079125]; RAB11A (BioGRID) [PMID 34079125]; RAB25 (BioGRID) [PMID 37232246]; RAB35 (BioGRID) [PMID 34079125]; RAB3B (BioGRID) [PMID 34079125]; RAB4A (BioGRID) [PMID 34079125]; RAB5A (BioGRID) [PMID 34079125]; RAB5C (BioGRID) [PMID 34079125]; RAB7A (BioGRID) [PMID 34432599]; RAB9A (BioGRID) [PMID 34079125]; RAC1 (BioGRID) [PMID 31871319]; RAC2 (BioGRID) [PMID 31871319]; RAC3 (BioGRID) [PMID 31871319]; REEP5 (BioGRID) [PMID 34079125]; RHBDD1 (BioGRID) [PMID 31177093]; RHBDF2 (BioGRID) [PMID 31177093]; RHOA (BioGRID) [PMID 31871319]; RHOC (BioGRID) [PMID 31871319]; RHOD (BioGRID) [PMID 31871319]; RHOF (BioGRID) [PMID 31871319]; RHOG (BioGRID) [PMID 31871319]; RHOT2 (BioGRID) [PMID 32877691]; RMDN3 (BioGRID) [PMID 32877691]; RND2 (BioGRID) [PMID 31871319]; RND3 (BioGRID) [PMID 31871319].
UBXN4 interacts with RNF43 (BioGRID) [PMID 34702444]; RPN1 (BioGRID) [PMID 34079125]; RPN2 (BioGRID) [PMID 34079125]; SEC61B (BioGRID) [PMID 34079125, 35271311]; SEC62 (BioGRID) [PMID 32788342, 34079125]; SEC63 (BioGRID) [PMID 33957083]; SEL1L (BioGRID) [PMID 18711132]; SFXN1 (BioGRID) [PMID 34079125]; SLC25A46 (BioGRID) [PMID 32877691]; SLC27A4 (BioGRID) [PMID 26389662]; SNX27 (BioGRID) [PMID 34315543]; SSR1 (BioGRID) [PMID 34079125]; ST7 (BioGRID) [PMID 29395067]; STIM1 (BioGRID) [PMID 34079125]; STT3B (BioGRID) [PMID 35271311]; STX4 (BioGRID) [PMID 34079125]; STX6 (BioGRID) [PMID 34079125]; STX7 (BioGRID) [PMID 34079125]; SYNE3 (BioGRID) [PMID 34079125]; SYVN1 (BioGRID) [PMID 31056421]; TCTN2 (IntAct/BioGRID) [PMID 26638075]; TCTN3 (IntAct/BioGRID) [PMID 26638075]; TMEM134 (BioGRID) [PMID 33961781]; TMEM17 (IntAct/BioGRID) [PMID 26638075]; TMEM216 (IntAct/BioGRID) [PMID 26638075].
UBXN4 interacts with TMEM67 (IntAct/BioGRID) [PMID 26638075]; TMPO (BioGRID) [PMID 34079125]; TMPRSS11B (BioGRID) [PMID 34709727]; TMPRSS2 (BioGRID) [PMID 34709727]; TMPRSS4 (BioGRID) [PMID 34709727]; TMT1A (BioGRID) [PMID 34079125]; TOM1L1 (IntAct/BioGRID/HPRD) [PMID 16169070]; TOMM20 (IntAct/BioGRID) [PMID 29568061]; TOMM22 (IntAct/BioGRID) [PMID 29568061]; TPTE (IntAct/BioGRID) [PMID 27880917]; TRIM67 (BioGRID) [PMID 36215168]; UBE4A (IntAct/BioGRID) [PMID 22119785, 26186194, 26389662, 28514442, 33961781]; UBQLN1 (IntAct/BioGRID) [PMID 19822669, 25416956, 32296183]; UBXN6 (BioGRID) [PMID 26389662]; VCP (IntAct/BioGRID) [PMID 16968747, 18775313, 19822669, 25078495, 26389662, 29540532 and 2 more]; VPS13A (IntAct/BioGRID) [PMID 26186194, 26389662, 28514442, 33961781]; VPS13C (IntAct/BioGRID) [PMID 26186194, 26389662, 28514442, 33961781]; WLS (BioGRID) [PMID 34406391]; ZG16B (BioGRID) [PMID 33961781]; ZNF24 (IntAct) [PMID 20195357]; ZRANB1 (BioGRID) [PMID 35944360].
UBXN4 is in a complex with UBQLN1 (CORUM) [PMID 19822669]; VCP (CORUM) [PMID 19822669].